# l-methionine salvage

Organism: Homo sapiens
Source: Harmonizome dataset GO Biological Process Annotations
Set type: biological process
Association: gene-biological process associations from curated gene annotations
Measurement: association by literature curation

Any process that generates L-methionine from derivatives of it, without de novo synthesis. (Gene Ontology, GO_0071267)

Genes (11):
GOT1, ADI1, MRI1, MTAP, EIF2B4, BHMT, EIF2B2, EIF2B1, ENOPH1, APIP, BHMT2

Link: http://amigo.geneontology.org/amigo/term/GO:0071267
